KAZN-AS1
Homo sapiens, Enrichr library lncHUB lncRNA Co-Expression

Set type: genes whose expression correlates most with the named gene across public RNA-seq samples
Resource: https://amp.pharm.mssm.edu/lnchub/

Genes (100):
- ABCA12 (ATP binding cassette subfamily A member 12)
- ABCC11 (ATP binding cassette subfamily C member 11)
- ACACA (acetyl-CoA carboxylase alpha)
- ACSM1 (acyl-CoA synthetase medium chain family member 1)
- ADAM20 (ADAM metallopeptidase domain 20)
- AKR1B15 (aldo-keto reductase family 1 member B15)
- ALMS1 (ALMS1 centrosome and basal body associated protein)
- ALOX15B (arachidonate 15-lipoxygenase type B)
- ANKRD12 (ankyrin repeat domain 12)
- ANKRD30A (ankyrin repeat domain 30A)
- ANKRD36 (ankyrin repeat domain 36)
- ANKRD36B (ankyrin repeat domain 36B)
- AR (androgen receptor)
- ARHGAP32 (Rho GTPase activating protein 32)
- ARHGEF38 (Rho guanine nucleotide exchange factor 38)
- ASH1L (ASH1 like histone lysine methyltransferase)
- CCDC158 (coiled-coil domain containing 158)
- CCDC7 (coiled-coil domain containing 7)
- CLMN (calmin)
- CT62 (cancer/testis associated 62)
- DCDC1 (doublecortin domain containing 1)
- DDI2 (DDI proteasomal shuttling factor 2)
- DEFB121 (defensin beta 121)
- DENND1B (DENN domain containing 1B)
- DNAAF11 (dynein axonemal assembly factor 11)
- DNAH14 (dynein axonemal heavy chain 14)
- DUX4 (double homeobox 4)
- EFCAB6 (EF-hand calcium binding domain 6)
- ERBB4 (erb-b2 receptor tyrosine kinase 4)
- FAM221B (family with sequence similarity 221 member B)
- FOXP1 (forkhead box P1)
- GARIN6 (golgi associated RAB2 interactor family member 6)
- GOLGA4 (golgin A4)
- GOLGB1 (golgin B1)
- GREB1L (GREB1 like retinoic acid receptor coactivator)
- GUSB (glucuronidase beta)
- KIAA0825 (KIAA0825)
- KIF27 (kinesin family member 27)
- KMT2C (lysine methyltransferase 2C)
- LRBA (LPS responsive beige-like anchor protein)
- MPV17L (MPV17 mitochondrial inner membrane protein like)
- MUCL1 (mucin like 1)
- MYO3B (myosin IIIB)
- MYSM1 (Myb like, SWIRM and MPN domains 1)
- NBPF10 (NBPF member 10)
- NBPF14 (NBPF member 14)
- NBPF19 (NBPF member 19)
- NBPF20 (NBPF member 20)
- NBPF26 (NBPF member 26)
- NBPF4 (NBPF member 4)
- NBPF6 (NBPF member 6)
- NCBP2L (nuclear cap binding protein subunit 2 like)
- NEK10 (NIMA related kinase 10)
- NOTCH2NLA (notch 2 N-terminal like A)
- NPY5R (neuropeptide Y receptor Y5)
- NR2E3 (nuclear receptor subfamily 2 group E member 3)
- NTNG1 (netrin G1)
- OR13G1 (olfactory receptor family 13 subfamily G member 1)
- OR14A2 (olfactory receptor family 14 subfamily A member 2)
- OR1L4 (olfactory receptor family 1 subfamily L member 4)
- OR1L6 (olfactory receptor family 1 subfamily L member 6)
- OR4K15 (olfactory receptor family 4 subfamily K member 15)
- OR51C1 (olfactory receptor family 51 subfamily C member 1)
- OR51I2 (olfactory receptor family 51 subfamily I member 2)
- OVCH1 (ovochymase 1)
- PATJ (PATJ crumbs cell polarity complex component)
- PBOV1 (prostate and breast cancer overexpressed 1)
- POTEC (POTE ankyrin domain family member C)
- POTED (POTE ankyrin domain family member D)
- PRLR (prolactin receptor)
- PSD3 (pleckstrin and Sec7 domain containing 3)
- SEC16A (SEC16 homolog A, endoplasmic reticulum export factor)
- SERHL2 (serine hydrolase like 2)
- SLCO1B7 (solute carrier organic anion transporter family member 1B7 (putative))
- SPATA31G1 (SPATA31 subfamily G member 1)
- SPINK8 (serine peptidase inhibitor Kazal type 8 (putative))
- STH (saitohin)
- SULT1C3 (sulfotransferase family 1C member 3)
- TC2N (tandem C2 domains, nuclear)
- TEX53 (testis expressed 53)
- TFAP2B (transcription factor AP-2 beta)
- TMEM86A (transmembrane protein 86A)
- TTC3 (tetratricopeptide repeat domain 3)
- TTC6 (tetratricopeptide repeat domain 6)
- UGT2B28 (UDP glucuronosyltransferase family 2 member B28)
- ULK4 (unc-51 like kinase 4)
- USF3 (upstream transcription factor family member 3)
- USP17L2 (ubiquitin specific peptidase 17 like family member 2)
- USP17L7 (ubiquitin specific peptidase 17 like family member 7)
- VPS13B (vacuolar protein sorting 13 homolog B)
- ZBED6 (zinc finger BED-type containing 6)
- ZBTB37 (zinc finger and BTB domain containing 37)
- ZNF236 (zinc finger protein 236)
- ZNF417 (zinc finger protein 417)
- ZNF552 (zinc finger protein 552)
- ZNF587B (zinc finger protein 587B)
- ZNF737 (zinc finger protein 737)
- ZNF782 (zinc finger protein 782)
- ZNF814 (zinc finger protein 814)
- ZNF91 (zinc finger protein 91)
